# disease of mental health

Organism: Mus musculus
Source: Rat Genome Database disease ontology annotations
Further genes annotated only to more specific terms: 4353
Evidence codes: IAGP association of genotype and phenotype; IMP mutant phenotype; ISO sequence orthology

A disease that involves a psychological or behavioral pattern generally associated with subjective distress or disability that occurs in an individual, and which are not a part of normal development or culture.

Genes annotated directly (20):
- Abcb1a (ATP-binding cassette, sub-family B member 1A): ISO from CTD PMID:17015054
- Arhgap33 (Rho GTPase activating protein 33): IMP PMID:26839058
- Brd4 (bromodomain containing 4): ISO from ClinVar PMID:25741868
- Cic (capicua transcriptional repressor): IAGP from MouseDO
- Cntf (ciliary neurotrophic factor): ISO PMID:8834105
- Comt (catechol-O-methyltransferase): ISO from CTD PMID:16780746
- Ddc (dopa decarboxylase): ISO from CTD PMID:2969953
- Dgcr8 (DGCR8, microprocessor complex subunit): ISO from CTD PMID:18469815
- Dtnbp1 (dystrobrevin binding protein 1): ISO from CTD PMID:25298178
- Dvl1 (dishevelled segment polarity protein 1): IMP PMID:9298901
- Gnpat (glyceronephosphate O-acyltransferase): IAGP from MouseDO
- Ifna2 (interferon alpha 2): ISO from CTD PMID:10715301
- Lmx1b (LIM homeobox transcription factor 1 beta): ISO from CTD PMID:20199424
- Maoa (monoamine oxidase A): ISO from CTD PMID:22340208
- Nos1 (nitric oxide synthase 1, neuronal): ISO from CTD PMID:17426488
- Pomc (pro-opiomelanocortin-alpha): ISO from CTD PMID:18056188
- Snrnp70 (small nuclear ribonucleoprotein 70 (U1)): ISO PMID:22454191
- Stx1a (syntaxin 1A (brain)): IAGP from MouseDO
- Trpc6 (transient receptor potential cation channel, subfamily C, member 6): ISO from CTD PMID:21059368
- Xk (X-linked Kx blood group antigen, Kell and VPS13A binding protein): ISO from CTD PMID:11261514

Identifier: DOID:150
Synonyms: behavior disorders; Mental Disorder; mental disorders; Psychiatric Diagnosis; severe mental disorder; severe mental disorders
Parent terms: is a brain disease
Child terms with annotated genes: developmental disorder of mental health (2720); sexual health disorder (8); dissociative disorder (1); impulse control disorder (17); personality disorder (15); cognitive disorder (1792); substance-related disorder (776); somatoform disorder (79); sleep disorder (394); eating disorder (24); Schizophrenia Spectrum and Other Psychotic Disorders (505); Elimination Disorders (26); INTELLECTUAL DEVELOPMENTAL DISORDER WITH NEUROPSYCHIATRIC FEATURES (1); DEVELOPMENTAL DELAY, HYPOTONIA, MUSCULOSKELETAL DEFECTS, AND BEHAVIORAL ABNORMALITIES (1); Neurodevelopmental Disorders (3199); Trauma and Stressor Related Disorders (52); Spongiform Encephalopathy with Neuropsychiatric Features (1); DEVELOPMENTAL DELAY, BEHAVIORAL ABNORMALITIES, AND NEUROPSYCHIATRIC DISORDERS (1); Motor Disorders (7); DEVELOPMENTAL DELAY, IMPAIRED SPEECH, AND BEHAVIORAL ABNORMALITIES, WITH OR WITHOUT SEIZURES (3)
